Organism: Homo sapiens
Source: miEAA, miRTarBase mature

microRNAs (40):
- hsa-miR-1182
- hsa-miR-1252-3p
- hsa-miR-1304-3p
- hsa-miR-130b-5p
- hsa-miR-3150b-3p
- hsa-miR-3160-5p
- hsa-miR-335-3p
- hsa-miR-4261
- hsa-miR-4496
- hsa-miR-4524b-3p
- hsa-miR-4639-3p
- hsa-miR-4640-5p
- hsa-miR-4689
- hsa-miR-4726-5p
- hsa-miR-4727-5p
- hsa-miR-4753-3p
- hsa-miR-4768-5p
- hsa-miR-4769-3p
- hsa-miR-4784
- hsa-miR-485-3p
- hsa-miR-5093
- hsa-miR-511-5p
- hsa-miR-539-3p
- hsa-miR-544a
- hsa-miR-5584-5p
- hsa-miR-604
- hsa-miR-647
- hsa-miR-6762-3p
- hsa-miR-6762-5p
- hsa-miR-6794-3p
- hsa-miR-6809-3p
- hsa-miR-6817-5p
- hsa-miR-6830-3p
- hsa-miR-6833-3p
- hsa-miR-6842-3p
- hsa-miR-6845-5p
- hsa-miR-6858-5p
- hsa-miR-7113-5p
- hsa-miR-766-5p
- hsa-miR-7702

microRNA set: RAD50
